# primary autosomal recessive microcephaly 5

Organism: Xenopus tropicalis
Source: Alliance of Genome Resources disease annotations
Evidence codes: IEA electronic annotation

A primary autosomal recessive microcephaly that has material basis in homozygous or compound heterozygous mutation in the ASPM gene on chromosome 1q31.

Associated genes (1):
- aspm (abnormal spindle microtubule assembly): implicated via orthology, IEA based on ASPM (Hsa); IEA based on ASPM (Hsa), asp (Dme)

Identifier: DOID:0070280
Synonyms: MCPH5
Parent terms: is a autosomal recessive primary microcephaly
